GO term: negative regulation of testosterone biosynthetic process
Species: Gallus gallus
Database: Gene Ontology annotations
Description: Any process that stops, prevents, or reduces the frequency, rate or extent of testosterone biosynthetic process.
Identifier: GO:2000225
Parent terms: is a negative regulation of steroid biosynthetic process; is a negative regulation of small molecule metabolic process; is a regulation of testosterone biosynthetic process
Regulates: negatively regulates testosterone biosynthetic process
Aspect: biological process
Evidence codes: IBA biological aspect of ancestor

Genes annotated directly (1):
- FANCD2OS (FANCD2 opposite strand): involved in, IBA
